# autosomal dominant progressive external ophthalmoplegia with mitochondrial DNA deletions 3

Organism: Homo sapiens
Source: Alliance of Genome Resources disease annotations
Evidence codes: IAGP association of genotype and phenotype; IEA electronic annotation

A chronic progressive external ophthalmoplegia that has material basis in heterozygous mutation in the TWNK gene on chromosome 10q24.31.

Associated genes (1):
- TWNK (twinkle mtDNA helicase): implicated via orthology, IEA based on Twnk (Mmu), mtDNA-helicase (Dme) | implicated, IAGP

Identifier: DOID:0111520
Synonyms: PEOA3; progressive external ophthalmoplegia, autosomal dominant 3
Parent terms: is a autosomal dominant disease; is a chronic progressive external ophthalmoplegia
